adrenomedullin receptor signaling pathway
Homo sapiens, Gene Ontology annotations

The series of molecular signals initiated by an extracellular adrenomedullin combining with a dimeric adrenomedullin receptor on the surface of the target cell.

Identifier: GO:1990410
Synonyms: AM receptor signaling pathway
Parent terms: is a calcitonin family receptor signaling pathway
Aspect: biological process
Evidence codes: IBA biological aspect of ancestor; IDA direct assay; IPI physical interaction; NAS non-traceable author statement

Genes annotated directly (6):
- ADM (adrenomedullin): involved in, IDA PMID:10882736; IDA PMID:18434369; IDA PMID:20074556; IDA PMID:32296767; 1 more
- ADM2 (adrenomedullin 2): involved in, IDA PMID:32296767; IBA
- ADM5 (adrenomedullin 5 (putative)): involved in, IBA
- CALCRL (calcitonin receptor like receptor): involved in, IPI with RAMP2 PMID:10882736; IPI with RAMP3 PMID:10882736; IPI with RAMP2 PMID:20074556; NAS PMID:21649645; 3 more
- RAMP2 (receptor activity modifying protein 2): involved in, IPI with CALCRL PMID:10882736; IDA PMID:17916776; IPI with CALCRL PMID:20074556; NAS PMID:21649645; 2 more
- RAMP3 (receptor activity modifying protein 3): involved in, IPI with CALCRL PMID:10882736; IDA PMID:17916776; NAS PMID:21649645

Complexes and other annotated entities (2):
- Adrenomedullin receptor AM1 complex: involved in, NAS PMID:21649645
- Adrenomedullin receptor AM2 complex: involved in, NAS PMID:21649645
